Gene list: Human rhinovirus A21 1B
Species: Homo sapiens
Database: Enrichr library Virus-Host PPI P-HIPSTer 2020
Set type: human proteins that interact, or are predicted to interact, with a virus or viral protein
Resource: http://phipster.org/

Genes (24):
- SFN (stratifin)
- SRC (SRC proto-oncogene, non-receptor tyrosine kinase)
- SELP (selectin P)
- YWHAE (tyrosine 3-monooxygenase/tryptophan 5-monooxygenase activation protein epsilon)
- STAT3 (signal transducer and activator of transcription 3)
- CD55 (CD55 molecule (Cromer blood group))
- YWHAZ (tyrosine 3-monooxygenase/tryptophan 5-monooxygenase activation protein zeta)
- APP (amyloid beta precursor protein)
- ITGA4 (integrin subunit alpha 4)
- CD46 (CD46 molecule)
- BRCA1 (BRCA1 DNA repair associated)
- SVEP1 (sushi, von Willebrand factor type A, EGF and pentraxin domain containing 1)
- CSMD3 (CUB and Sushi multiple domains 3)
- STAT1 (signal transducer and activator of transcription 1)
- YWHAH (tyrosine 3-monooxygenase/tryptophan 5-monooxygenase activation protein eta)
- C4BPA (complement component 4 binding protein alpha)
- NPM1 (nucleophosmin 1)
- GRB2 (growth factor receptor bound protein 2)
- CSNK2A1 (casein kinase 2 alpha 1)
- YWHAG (tyrosine 3-monooxygenase/tryptophan 5-monooxygenase activation protein gamma)
- FN1 (fibronectin 1)
- ELAVL1 (ELAV like RNA binding protein 1)
- YWHAQ (tyrosine 3-monooxygenase/tryptophan 5-monooxygenase activation protein theta)
- YWHAB (tyrosine 3-monooxygenase/tryptophan 5-monooxygenase activation protein beta)
